# Congenital Hypoplasia Of Pancreas

Organism: Homo sapiens
Source: Harmonizome dataset DisGeNET Gene-Disease Associations
Set type: disease
Association: gene-disease associations curated from genetic association studies
Measurement: genetic association by data aggregation from genome-wide association and other genetic association studies

Genes (20):
BLK, STAT3, HSP90B1, GATA6, CEL, HNF4A, KCNJ11, APPL1, KLF11, INS, PAX4, EIF2AK3, PTF1A, HNF1A, HNF1B, NEUROD1, ABCC8, GCK, RFX6, PDX1

Link: https://www.disgenet.org/browser/0/1/0/C0266267
